Bacterial meningitis
Homo sapiens, Enrichr library Rare Diseases GeneRIF Gene Lists

Set type: genes associated with a disease
Resource: https://www.ncbi.nlm.nih.gov/gene/about-generif

Genes (149):
- CD14 (CD14 molecule)
- COL11A1 (collagen type XI alpha 1 chain)
- CD86 (CD86 molecule)
- PECAM1 (platelet and endothelial cell adhesion molecule 1)
- CD46 (CD46 molecule)
- EDN1 (endothelin 1)
- MMP9 (matrix metallopeptidase 9)
- LTF (lactotransferrin)
- MARCO (macrophage receptor with collagenous structure)
- MASP1 (MBL associated serine protease 1)
- C1QA (complement C1q A chain)
- CXCL8 (C-X-C motif chemokine ligand 8)
- C6 (complement C6)
- MMP8 (matrix metallopeptidase 8)
- AQP4 (aquaporin 4)
- ENO2 (enolase 2)
- TIRAP (TIR domain containing adaptor protein)
- HLA-DRB1 (major histocompatibility complex, class II, DR beta 1)
- CPB2 (carboxypeptidase B2)
- ADRB2 (adrenoceptor beta 2)
- KRT4 (keratin 4)
- TRG (T cell receptor gamma locus)
- LGALS3 (galectin 3)
- GPATCH1 (G-patch domain containing 1)
- C4A (complement C4A (Chido/Rodgers blood group))
- RALBP1 (ralA binding protein 1)
- FLT1 (fms related receptor tyrosine kinase 1)
- IL4R (interleukin 4 receptor)
- FGB (fibrinogen beta chain)
- IGHG2 (immunoglobulin heavy constant gamma 2 (G2m marker))
- CCL20 (C-C motif chemokine ligand 20)
- CYLD (CYLD lysine 63 deubiquitinase)
- FAS (Fas cell surface death receptor)
- C3 (complement C3)
- STAT3 (signal transducer and activator of transcription 3)
- PPARG (peroxisome proliferator activated receptor gamma)
- TIMP1 (TIMP metallopeptidase inhibitor 1)
- TLR9 (toll like receptor 9)
- SIGIRR (single Ig and TIR domain containing)
- NOTCH1 (notch receptor 1)
- AKT3 (AKT serine/threonine kinase 3)
- MASP2 (MBL associated serine protease 2)
- TNF (tumor necrosis factor)
- ARAP2 (ArfGAP with RhoGAP domain, ankyrin repeat and PH domain 2)
- PTX3 (pentraxin 3)
- ANO9 (anoctamin 9)
- SIGLEC14 (sialic acid binding Ig like lectin 14)
- C7 (complement C7)
- IL10 (interleukin 10)
- IL1RN (interleukin 1 receptor antagonist)
- ICAM1 (intercellular adhesion molecule 1)
- MIR29A (microRNA 29a)
- FTL (ferritin light chain)
- SLC2A1 (solute carrier family 2 member 1)
- TNFSF10 (TNF superfamily member 10)
- CDC42 (cell division cycle 42)
- IFNG (interferon gamma)
- IGHD (immunoglobulin heavy constant delta)
- PLA2G4A (phospholipase A2 group IVA)
- S100A9 (S100 calcium binding protein A9)
- ELL2 (elongation factor for RNA polymerase II 2)
- GATA1 (GATA binding protein 1)
- ADM (adrenomedullin)
- B2M (beta-2-microglobulin)
- FAIM2 (Fas apoptotic inhibitory molecule 2)
- NAT2 (N-acetyltransferase 2)
- MIR146A (microRNA 146a)
- MBL2 (mannose binding lectin 2)
- ALOX5 (arachidonate 5-lipoxygenase)
- GLCCI1 (glucocorticoid induced 1)
- IL6 (interleukin 6)
- LCN2 (lipocalin 2)
- CAV1 (caveolin 1)
- NLRP3 (NLR family pyrin domain containing 3)
- MMP2 (matrix metallopeptidase 2)
- TOM1 (target of myb1 membrane trafficking protein)
- AADAT (aminoadipate aminotransferase)
- TRD (T cell receptor delta locus)
- CFH (complement factor H)
- LTA4H (leukotriene A4 hydrolase)
- DIO3 (iodothyronine deiodinase 3)
- TXN (thioredoxin)
- CALCA (calcitonin related polypeptide alpha)
- CXCL13 (C-X-C motif chemokine ligand 13)
- FCGR2A (Fc gamma receptor IIa)
- S100B (S100 calcium binding protein B)
- TGFB1 (transforming growth factor beta 1)
- ACTA1 (actin alpha 1, skeletal muscle)
- AGER (advanced glycosylation end-product specific receptor)
- FCN1 (ficolin 1)
- TF (transferrin)
- VEGFA (vascular endothelial growth factor A)
- AKT1 (AKT serine/threonine kinase 1)
- ITGA1 (integrin subunit alpha 1)
- CCL18 (C-C motif chemokine ligand 18)
- CRK (CRK proto-oncogene, adaptor protein)
- RHOA (ras homolog family member A)
- CCL2 (C-C motif chemokine ligand 2)
- GBP1 (guanylate binding protein 1)
- SPN (sialophorin)
- CCL1 (C-C motif chemokine ligand 1)
- IL17A (interleukin 17A)
- CHRNA7 (cholinergic receptor nicotinic alpha 7 subunit)
- CASP1 (caspase 1)
- C5 (complement C5)
- CRP (C-reactive protein)
- C4B (complement C4B (Chido/Rodgers blood group))
- TP53 (tumor protein p53)
- CAMP (cathelicidin antimicrobial peptide)
- TIMP2 (TIMP metallopeptidase inhibitor 2)
- MPO (myeloperoxidase)
- PIK3CG (phosphatidylinositol-4,5-bisphosphate 3-kinase catalytic subunit gamma)
- ZYX (zyxin)
- CD80 (CD80 molecule)
- IRAK4 (interleukin 1 receptor associated kinase 4)
- APOE (apolipoprotein E)
- NFKBIE (NFKB inhibitor epsilon)
- SNAI1 (snail family transcriptional repressor 1)
- F3 (coagulation factor III, tissue factor)
- PIGR (polymeric immunoglobulin receptor)
- RYR1 (ryanodine receptor 1)
- NOS2 (nitric oxide synthase 2)
- HLA-B (major histocompatibility complex, class I, B)
- NELL2 (neural EGFL like 2)
- VTN (vitronectin)
- FGA (fibrinogen alpha chain)
- CD47 (CD47 molecule)
- FN1 (fibronectin 1)
- ITGB1 (integrin subunit beta 1)
- ADA (adenosine deaminase)
- MTOR (mechanistic target of rapamycin kinase)
- AQP1 (aquaporin 1 (Colton blood group))
- HLA-A (major histocompatibility complex, class I, A)
- SMPD1 (sphingomyelin phosphodiesterase 1)
- IL23A (interleukin 23 subunit alpha)
- PKP3 (plakophilin 3)
- CEACAM1 (CEA cell adhesion molecule 1)
- SERPINE1 (serpin family E member 1)
- MIF (macrophage migration inhibitory factor)
- HSP90B1 (heat shock protein 90 beta family member 1)
- IL18 (interleukin 18)
- H3C14 (H3 clustered histone 14)
- CFI (complement factor I)
- NLRP1 (NLR family pyrin domain containing 1)
- KLF1 (KLF transcription factor 1)
- TLR2 (toll like receptor 2)
- CARD8 (caspase recruitment domain family member 8)
- FPR2 (formyl peptide receptor 2)
- TLR4 (toll like receptor 4)
